Disease: adrenal cortex disease
Species: Danio rerio
Database: Alliance of Genome Resources disease annotations
Description: An adrenal gland disease that is located in the adrenal cortex.
Identifier: DOID:3952
Synonyms: adrenal cortex diseases
Parent terms: is a adrenal gland disease
Child terms with annotated genes: primary pigmented nodular adrenocortical disease (7); adrenal cortical hypofunction (9); adrenal gland hyperfunction (32); Adrenal Cortex Neoplasms (4)
Evidence codes: IEA electronic annotation

Associated genes (1):
- tp53 (tumor protein p53): implicated via orthology, IEA based on TP53 (Hsa)

Further genes annotated to more specific terms (46):
- armc5 (armadillo repeat containing 5)
- bsnd (barttin CLCNK type accessory subunit beta)
- cacna1ha (calcium voltage-gated channel subunit alpha1 Ha)
- cacna1hb (calcium voltage-gated channel subunit alpha1 Hb)
- ciita (class II, major histocompatibility complex, transactivator)
- clcn2a (chloride voltage-gated channel 2a)
- clcn2b (chloride voltage-gated channel 2b)
- clcn2c (chloride voltage-gated channel 2c)
- clcnk (chloride voltage-gated channel K)
- clec16a (C-type lectin domain containing 16A)
- crhb (corticotropin releasing hormone b)
- cybb (cytochrome b-245 beta chain)
- cyp11c1 (cytochrome P450, family 11, subfamily C, polypeptide 1)
- drd2a (dopamine receptor D2a)
- drd2b (dopamine receptor D2b)
- gnas (GNAS complex locus)
- hsd11b2 (hydroxysteroid 11-beta dehydrogenase 2)
- kcnj1a.1 (potassium inwardly rectifying channel subfamily J member 1a, tandem duplicate 1)
- kcnj1a.2 (potassium inwardly rectifying channel subfamily J member 1a, tandem duplicate 2)
- kcnj1a.3 (potassium inwardly rectifying channel subfamily J member 1a, tandem duplicate 3)
- kcnj1a.4 (potassium inwardly rectifying channel subfamily J member 1a, tandem duplicate 4)
- kcnj1a.5 (potassium inwardly rectifying channel subfamily J member 1a, tandem duplicate 5)
- kcnj1a.6 (potassium inwardly rectifying channel subfamily J member 1a, tandem duplicate 6)
- kcnj1b (potassium inwardly rectifying channel subfamily J member 1b)
- kcnj5 (potassium inwardly rectifying channel subfamily J member 5)
- kdm1a (lysine demethylase 1a)
- mhc2d8.45b1 (major histocompatibility complex class II d8.45b1)
- mhc2dab (major histocompatibility complex class II DAB gene)
- mhc2dbb (major histocompatibility complex class II DBB gene)
- mhc2dcb (major histocompatibility complex class II DCB gene)
- mhc2dgb (major histocompatibility complex class II DGB gene)
- ndnl2 (necdin-like 2)
- nr0b1 (nuclear receptor subfamily 0, group B, member 1)
- nr3c1 (nuclear receptor subfamily 3, group C, member 1 (glucocorticoid receptor))
- pde11a (phosphodiesterase 11a)
- pde11al (phosphodiesterase 11a, like)
- pde8b (phosphodiesterase 8B)
- prkacaa (protein kinase, cAMP-dependent, catalytic, alpha, genome duplicate a)
- prkacab (protein kinase, cAMP-dependent, catalytic, alpha, genome duplicate b)
- prkar1aa (protein kinase, cAMP-dependent, regulatory, type I, alpha (tissue specific extinguisher 1) a)
- prkar1ab (protein kinase, cAMP-dependent, regulatory, type I, alpha (tissue specific extinguisher 1) b)
- ptpn22 (protein tyrosine phosphatase non-receptor type 22)
- ren (renin)
- serpina1 (serpin peptidase inhibitor, clade A (alpha-1 antiproteinase, antitrypsin), member 1)
- serpina1l (serine (or cysteine) proteinase inhibitor, clade A (alpha-1 antiproteinase, antitrypsin), member 1, like)
- slc12a1 (solute carrier family 12 member 1)
